decreased fetal derived definitive erythrocyte cell number
Mus musculus, Mouse Genome Informatics, Mammalian Phenotype annotations of single-gene genotypes

reduced number of fetal liver derived enucleated erythrocytes, which mature in macrophage islands within the liver, enucleate, and then enter the bloodstream; these resemble adult erythrocytes in that they are small (3- to 6- times smaller than primitive erythrocytes) and produce adult hemoglobins

Identifier: MP:0011243
Synonyms: decreased foetal derived definitive erythrocyte cell number; reduced fetal derived definitive erythrocyte cell number; reduced foetal derived definitive erythrocyte cell number
Parent terms: is a decreased erythrocyte cell number; is a abnormal fetal derived definitive erythrocyte cell number

Genes whose perturbation gives this phenotype (6):
- Ccbe1 (collagen and calcium binding EGF domains 1): Ccbe1<tm1Mlkn>/Ccbe1<tm1Mlkn> PMID:23426945
- Cpeb4 (cytoplasmic polyadenylation element binding protein 4): Cpeb4<tm1a(EUCOMM)Wtsi>/Cpeb4<tm1a(EUCOMM)Wtsi> PMID:25220394
- Ikzf1 (IKAROS family zinc finger 1): Ikzf1<plstc>/Ikzf1<plstc> PMID:12871645
- Ing5 (inhibitor of growth family, member 5): Ing5<tm1.1Avo>/Ing5<tm1.1Avo> PMID:37275850
- Jarid2 (jumonji and AT-rich interaction domain containing 2): Jarid2<jumonji>/Jarid2<jumonji> PMID:9864150
- Mcm3 (minichromosome maintenance complex component 3): Mcm3<tm1.1Geno>/Mcm3<tm1.1Geno> PMID:26456157
